periventricular stratum of TPaA
Mus musculus (genes given as human orthologs), Harmonizome dataset Allen Brain Atlas Adult Mouse Brain Tissue Gene Expression Profiles

Set type: tissue
Association: gene-tissue associations by differential expression of gene across tissues
Measurement: gene expression by in situ hybridization

High expression (1139):
SDCBP2 NKTR ARMCX3 LRRC18 IFNE SERPINE1 SCTR KDM5A KRT8 SLMAP RFTN1 SPINK5 CHD1 GNL3 CNGA4 CDC14A AGA POU2F2 TCF12 COQ4 DDX19B SGCG NTPCR RASA4 ODAD4
DNAJC11 LAD1 HORMAD2 RPL31 ADAM28 PPP1R14C NR1D1 ALPI PRMT1 CLEC12A NXPE2 VAX1 PUSL1 VKORC1L1 MEMO1 CENPM ARL4A MUC15 TMX4 SH3YL1 AVP MFSD2A CHORDC1 CHIA HAUS4
ACVR2B U2SURP GPR17 SRCAP TMT1A TSPAN10 ZNF280D RBBP6 ANKMY2 NPR2 KLF15 ZNF8 KANSL1 GPLD1 AGPAT5 CFAP45 ATP13A4 AHCY SKIDA1 VIP LEO1 ALKBH8 CPSF7 OR56A4 QRFP
GTPBP3 UMOD ILF3 SLC29A3 DOP1A TNRC6B TAS2R13 SLC68A1 C14orf119 SLC5A12 KLHL18 GOLT1A MTERF3 DNAH1 SLC45A3 EMC10 PLA2G10 ECI2 MST1 KCNMB1 VIPR2 TRA2B DIO2 PARP10 CEBPA
RXFP2 TFCP2 CLCA2 G6PC1 GSX1 SUMO3 WDHD1 MAPK15 CLNK EFCAB5 GALM MAGEL2 BRWD1 CASP6 PLEKHN1 COXFA4L2 DISP3 HAP1 KCNQ1 SKA1 SLC35A4 GRM6 RMI1 IL15RA ENTPD1
NIPAL3 NDUFAF8 SH2D4B TRARG1 NOVA1 EDC4 MAN2C1 RNPC3 CNTNAP4 CAPS2 NIPSNAP1 HEATR1 ZNF462 LZTFL1 INTS8 THSD7B ERP44 GCA NPHP3 NEMP2 ELF2 SLC25A38 DUS3L CERS4 CD38
MANSC1 TRMT2A CAMSAP1 ADAT1 CAMP RAB17 AVPR1A SST MAP3K19 KHDRBS2 CREB1 RNASE2 SLC22A12 SPATA7 RABL3 ATP6V1C1 CYP21A2 DNAAF5 SRSF2 PCDH9 ABCB4 GOLGA5 GTF3C2 FCRLA RHBDD2
CYP4F22 HESX1 UFSP1 HYOU1 TCF3 LBX1 BUB3 CST11 PRRC2B BTLA IGFBP1 GPR101 CCDC82 POLE3 GPR50 CSN2 SLC16A12 TMEM229A MKLN1 ACADVL CLN3 LIMS2 ARHGAP4 ACO1 ADAMTS12
ISLR SPRYD7 BRD3 SYT10 AGBL5 LMBR1 AADAC NDUFS6 OXT ATP13A5 SLC33A2 ZNF691 DCXR HNF4A IL4 MYD88 KMT5B TMPRSS6 CSF1 ITGA8 CEP63 SCOC METAP2 ZFP57 MARVELD3
N4BP2L1 MRPL43 SOX2 DDX31 SLC33A1 TET2 EXOC3 IL17B BTF3L4 ALDH16A1 SMCO1 COQ8B PSMB4 USP24 SERPINA7 BPIFA1 ATP8A1 EXOC6 C1orf54 RNF215 RPN2 PKD2L2 FGFR3 CCIN LSM12
MYOM3 EPX FSCN3 PKD1L1 IGFBP5 ME2 LTF PAK2 ARHGAP36 SLF1 PIK3R4 SVBP USP37 TIA1 PABPN1 AQP8 METTL22 PSMB8 SIGLECL1 FAM20B YIPF6 CACUL1 ACTRT2 SPTSSB REC8
CDH5 DLK1 TPP2 KLF4 ARRDC1 EFCAB9 ANXA1 ALPG MEP1B LY96 GRP GPX6 LRRC40 TMEM248 WDR46 EDNRA MAGEH1 RAB31 RDH10 PLPP2 AKR1B10 TMEM209 ZMYM3 IFT172 IST1
COL4A5 CNN2 RRP12 CCDC77 BPIFB4 CHMP2A ZNF362 THBS2 TMEM9 METTL25B ARL2BP TIAL1 P2RY6 F8 TSLIG2 TCL1A COG2 RGS16 RAB8B STARD4 UNC45A DNAJB9 NTS PRPSAP1 AMY2B
SPCS2 CASTOR1 CDC73 RBM14 HNRNPD ZNF598 FSCN2 MYOCD KIFC2 GNB2 CASP4 TMPO SLC17A9 FTMT RNASE9 ETV4 CDKN2A NNAT SLC51A EFNA2 VASH1 DOHH BCL2L14 PRPF18 CPLANE1
DEGS2 SLC5A3 C3orf52 ALDH4A1 SBF2 TCEAL7 DNMT1 PLEK2 ICA1L METTL8 SAR1A PILRB AMHR2 TARS1 PRPF3 RBP3 GTF2H3 RBM5 DNTT FCGR2B EXOSC7 GON4L PARP8 DYNLRB1 GPR171
CAPSL EIF1AD MEI1 TJAP1 DDX39A SAMSN1 CAAP1 SLC67A1 TULP4 ELF1 MBD6 EDA2R TMEM128 NSMCE1 ARID3B LDB1 ZDHHC20 ITIH3 IGSF8 ZMYM6 FGFBP1 REG1B TMEM106B APOF SNX33
AATF FMO1 SRSF1 ATE1 SP4 CAV3 ELOVL3 SMC4 PECR SKIC3 HOOK2 CXCL10 NGB TAS2R40 UQCRC2 SELL FCGR2A STIL RNF40 REPS1 MATCAP1 CST6 FOXF1 KMO THBS3
RBM4 NAPEPLD ZBP1 CRTC3 P3H3 ACVRL1 VGF SUGP2 PDIK1L PATL2 GNAS COL4A3 LY86 GART SCARF1 SLC9B1 ONECUT1 TMT1B SCN9A KLK3 DYNC2H1 DLEC1 DONSON SEM1 NR2F2
ARHGAP27 RYR3 TXNIP UTS2 CYB561A3 KIF24 ADAMTS1 CARNS1 STK4 GJB6 C1D CTNNA3 ACOXL HSPA13 IGBP1 ADH4 CD300LD ARR3 ATP6V1G2 FGF14 DEPTOR CYP20A1 ANGPTL4 FTCD FBXO10
SYNE4 VTI1B DDX18 NME8 HARS1 SLC43A1 N4BP2L2 NDUFA5 ALOX15 FAM149B1 SENP7 GABRQ SCG2 PRR23A SHROOM1 RIOK3 SEC61A2 POLQ STARD3NL ADGRE5 GLG1 GDPD2 GRN TBCK SPINT1
REC114 SET GSTP1 LCN6 TBC1D10A DDX39B MPPED2 CCDC78 F2 PCSK1N RCAN1 MED7 RPS15A PTP4A2 HAUS6 DCLRE1B NUBP2 PRKCSH FAM220A DENND6A AFF4 TNFSF13 SMTN ATG4A IP6K2
CTSK GPC3 PCNA GEMIN4 COL22A1 ERI1 PLIN5 VWC2 ECE2 FKTN TAS1R2 TRAFD1 GTF3C5 GABRP PARP9 RPS11 TNRC6A RPL19 NFRKB IFT74 CATSPER3 GEM LCMT2 RPP21 NUP205
MAEL ERCC3 MEIG1 PCDHA11 GFRA1 MYEF2 MCM7 CHD2 SCAMP5 CCDC180 C20orf173 ZNF182 ENPP6 NIPAL2 PSEN1 HAS2 OTP TRAM1L1 OR4C45 HSPG2 RRM1 LYRM2 NONO PARD6G DENND1B
QPCTL CYP26A1 RPL35 XBP1 FGB NR5A1 TERF1 BLCAP AMFR CR1L RNF144B NDOR1 CDX2 MARCHF7 LYPLAL1 CTLA4 TMEM53 CDK4 CDK20 FKBP6 MFAP2 IFT81 UHRF1 CXCL13 UCKL1
FOXB1 EIF3I KIZ FRMPD2 SLC22A1 CBX7 TMEM185B CCN4 NAA30 GNL3L CRYL1 MAGEB16 MTNAP1 LFNG RGS1 SFPQ IL6 PHC3 UGT2B28 TMEM68 NUP88 ESR1 STK32A ZDBF2 RPS6KA4
TMEM190 FXR2 NMUR2 RCN2 SLC25A35 CLEC1B ANAPC1 WDR55 CXADR LCA5L DDX5 SUPV3L1 MCUB HEXD TMEM222 MYO15A GJA8 CYP2J2 CDADC1 IFT70A DNAH14 RIC1 MIS12 GPR141 BCL2L10
E2F1 MAPKAP1 GPC5 OTOF RSPH3 ARL5B CCDC39 CUL7 MACROH2A1 TLR6 GTF2I SLC28A3 CD300C TMEM176B RGS11 CEP120 KRT28 AIMP2 UTF1 ATXN1 ABCC10 EXOSC2 DCAF10 AKR7A2 PDXK
RGSL1 FXYD6 BNC1 CYTH2 PPP1R1A ERGIC1 NRL NOL3 ADAD1 ZNF346 TUBGCP3 RSBN1L BBS7 TMEM81 DUSP4 AWAT1 CCDC15 SSH3 PDE6H RWDD2A FOXC1 NFATC3 DLX1 FEZF1 LRCH2
SPINT2 TMLHE WDR43 CHRM5 TM2D1 RPS16 TRIM56 MERTK SNORC TXNDC11 DPP3 MBD3L1 WFDC9 PLEKHA8 CFAP100 ALMS1 GRHL2 FBP2 CDKN2C SH3PXD2B ZKSCAN3 PRKD3 MMP11 DERL2 GRTP1
COL15A1 PPOX IQCF5 B4GALT4 PLSCR3 MRGPRX2 RPS25 HPCAL1 PPM1M SLC5A9 GPR22 GREB1 RCC1 SLC1A4 MARCHF8 BTNL2 IKZF1 CLPP TRMT11 CCL22 MED8 ERO1A IFNAR1 NLRC3 KLF11
SLC5A11 FAM76B CFI ADAM19 RNASET2 MKRN2OS PLA2R1 SECTM1 CTTNBP2NL CD99L2 RALGAPB TBC1D8B FARS2 DRC11 USB1 SIX5 SAFB RPL27A KCTD18 C3 C1GALT1 SLIT2 PGRMC1 PTBP1 TMEM119
LHX1 MYOZ1 TWIST2 TAPT1 GABRR1 LAG3 DNAI3 CASKIN1 MNMIP1 TMUB1 SFXN1 FUCA2 DPPA4 FMO5 OR10A2 DPH6 PSMD4 BCL3 SMAGP GUSB ERCC6L NEURL2 IRF1 MASP2 CAPN7
NIPSNAP3A KRT14 GDF9 BCL7A PRMT2 ASXL3 CSNK2A1 ART5 PEG10 C1GALT1C1 ATF3 RIPK3 JMJD8 GABBR1 GALR1 TRH TRAPPC14 E2F5 ARG1 FRAT1 ASL THAP12 SAV1 RNF139 CELSR3
TESPA1 TMPRSS11A F10 SLC4A1 HYAL1 TMBIM6 PHC1 C3orf38 GNL1 ANGPT1 APOBEC3B OXSR1 KLHL15 EPHB3 GET1 PCBP4 C19orf44 WSB1 ZIC4 NCAPD3 RETN RP2 NALCN SLC39A6 NTRK2
MOGAT2 TUBG2 VANGL2 SCARA5 VSIR AGPAT1 ENOX1 IL7 ZNF558 PPAT DPAGT1 OR1B1 HYAL3 ITGA2B EPCAM ZCCHC18 RAPGEF1 FADS1 FASTKD4 HOXC6 ASIC3 SMC5 HYKK MECP2 NLRP5
NAA15 IGFBP3 ITGB7 TMEM176A KRI1 SETD5 ZNF239 RHOF RHBDD1 ABCD1 MTHFR MBL2 COLEC11 TP53RK FAM178B SULT1C3 TMEM238 USP11 NOTUM STAG3 ZNF605 OBSCN CNOT10 RANGAP1 RORB
RPS7 NLRC4 SLC38A9 CDH1 LIM2 INSL5 CCL17 EBI3 KIAA1328 ZNF565 ERG REG1A RHBG PTPMT1 RXFP3 ATAD2 SMIM3 SURF4 CFD VPS11 MAML3 FAM234B RNF183 CDH4 ST7
GPR149 ABAT TVP23A FOXD4 CIAO3 SOD3 ZNF354A PITPNM1 TAF1D LRRC42 ALDH6A1 LRIG1 SSR1 RASSF9 SLC15A2 ANAPC4 CALCR PYGL CDHR2 IGF2BP1 DNAJB14 LANCL1 KRCC1 SLC46A3 YWHAG
CD5L FAM120C SAMD4B TARBP2 LIMK1 PCDHGA10 CFAP52 DERA FGFRL1 USP21 SLC35E4 TMED4 PISD ZNF14 SMAD2 TOM1 CPA1 ELMO3 MACROD1 SEMA4F GRB10 ANXA13 ARMCX1 MARCKSL1 ZNF799
RBBP8 PTDSS2 LRRC45 WDR54 HACL2 NUP210 WIPF2 KLHL36 PCDHGA12 RPS12 FLT1 ZNF334 KRT15 STON2 CEP41 PROKR2 CUTC TRAPPC2L TEAD2 CASD1 FAM193A ADHFE1 UBE3A AXL BIRC3
KCNE4 MRPL32 TRIL ZMYM5 GRIK1 XK CCDC178 SCNN1A LSM14A SGPP1 TMEM219 CFAP418 SCAMP4 PPP4R1 ILK ATOH1 RS1 ADAM29 PTX4 EDNRB SPMAP1 RPL11 GAD2 ADAM30 TRIM45
SENP1 POFUT3 TIPIN WDR64 FHAD1 PCOLCE RAB44 ARHGEF39 EMP1 TYW5 FBXL4 MAGEB1 RPGR OFD1 PSMD14 CCDC14 RING1 TRIM17 FHL1 PARPBP CMTR1 EPYC ADH1C CSTPP1 MYCBP2
SPATA22 DGKA IL13RA1 KRTCAP2 PPIA TMEM39A CADPS2 HSD17B6 DGKG DISC1 MOGAT1 C1QA ERP29 ASPN PCSK1 DMTF1 VAPB NCK2 RRS1 C21orf91 H2AZ2 HBS1L PJA1 GRIP2 PAN3
DNAJC10 PTPRM CACNG1 OR8H1 GCLC CFAP54 EIF4EBP2 NPDC1 SPECC1L KATNA1 GOLPH3L CLIC1 SPRY3 COMMD8 COMT FBXL9P GRHPR ITM2A RPL17 H2BC10 B3GNT1 OSGEP SERPINA1 ABCB7 TMEM138
ADAMTS20 SLC6A19 SMIM5 HNRNPH1 HERC1 CRHR2 PRPF19 CDC42EP5 DUOXA1 KMT5C CCDC32 CDH2 TMEM9B LIPN PRKRIP1 CHRAC1 MTMR10 UPF3B TIMP1 HNRNPU KLK12 PLK5 ZBTB39 LIN7C MACROH2A2
ODF2L MATN4 KIF16B TMEM106C DTX3L PAPOLG PLCB2 ELP1 EARS2 ANKRD22 CARMIL3 SLC16A8 CARS1 TREM2

Low expression (465):
WASF3, UBAP1, ZAR1, NIF3L1, CDC42BPB, RTF2, ANKRD40, ITPKC, SLC25A37, TTC23, RAMAC, MIEF1, SLC7A2, PDCD10, VTI1A, YTHDF1, PLPP6, ZBTB10, CAPN1, TRAK1, TPX2, ZNF322, SLC45A4, PCDHB8, ADRA1D,
TNFSF12, BRPF1, KLF8, RANBP17, RAB23, KLHDC7A, XAF1, PINX1, UBXN2B, NCKAP1, NOL8, LATS2, SKIC2, DUSP28, AQP11, MAP1LC3A, CCNI, TTC9, CACNB4, NABP1, LARP6, GPATCH8, LOC101928220, DIRAS2, KIF17,
RRAS, ENY2, ADAMTS17, TNNC1, SMG8, RGS7BP, TUFM, TEP1, GAPDHS, DLX4, ROBO4, ATXN7L3, PSCA, POLR2J, ZSCAN12, TUSC1, TTC39B, CPLX3, PABPC1, IL27, RGS6, ATP5MJ, RRP1B, FLVCR1, SEC23IP,
FBXO41, DAPK3, CCNE1, SVIP, IDI1, ADRA2C, RNF126, EXOC2, HECTD1, SHB, PRM3, IL12B, WDFY2, TEPSIN, KCNAB3, JSRP1, PLS1, ARMC6, SYTL1, IFT20, CIPC, PANK1, STAG1, PORCN, MYPOP,
CTR9, SLCO5A1, MICU1, C6orf47, RSL24D1, DNA2, GPR155, TRIAP1, SLC7A8, JHY, KCTD15, AK3, COQ8A, PIH1D1, CCT8L2, RPS6KA3, HECW2, LGI2, CSGALNACT1, GPR152, GANC, PPP2R2D, YIPF1, SFTPA1, FITM2,
C8orf82, CERK, ARB2A, NPEPL1, ARHGAP10, ABO, FBXW9, CCDC43, TSEN54, PSMD13, INTS15, EEF1AKMT1, SYTL2, SNAP23, POLG, POLRMT, TTBK2, PLEKHO1, TMED7, CCDC42, DDX1, CCDC154, MIER1, IMPA1, ADGRF4,
CDC42SE2, ITGA7, PGS1, CDV3, GMPR2, RNF157, XPO4, TMEM243, CLTB, PEBP1, RECQL, DRD3, ZNF212, COASY, VSIG1, SLC13A4, UEVLD, BTBD10, EIF5A2, ASPRV1, IKBKG, KLC3, HOXB9, PAQR3, G0S2,
TIPARP, POFUT1, TMEM151B, C1orf216, TADA3, LRRC14B, INSC, CATSPER2, PRSS36, NDC80, POP7, ACAD11, DNM3, MAP1LC3B, TMEM69, GCDH, MAP1A, BAG5, KCNC3, WDR91, P3H2, TRNAU1AP, SHLD2, KRT36, CLTRN,
ACOX2, HFE, MLXIP, THNSL1, EPN3, SUN2, CNST, KCNA1, EID2, RUVBL1, PACRG, ZNF106, ENO1, GPR12, MAPK13, SLC37A4, DIAPH1, MRPL49, PMM1, COL5A1, ZWILCH, BUD13, CORO1B, ZBTB43, HEXA,
GSTO2, SPTY2D1, SLC24A4, FAM163A, NCBP1, EPG5, MBD1, CDH19, KLK14, LPCAT4, SLC26A4, MAGI3, KHDC4, PTK6, PTGES, UBALD2, ADAP1, AIFM2, SPRYD3, ERI2, ELOA, CEP76, LYST, MCHR1, NUMB,
BNC2, CADM3, CBY2, NAALADL1, ACVR1, PRICKLE2, SMIM7, LRP12, POLR1F, EBAG9, ZIK1, GAREM2, CLMP, LZTS1, LHPP, PTPRE, DUSP5, CCDC17, SURF2, DHX29, SIN3A, ADARB1, CARD19, SLC7A6OS, CDYL,
CASZ1, REL, PXMP4, ZNF787, CCR3, ATG4C, RBM28, UBE2D1, VAV2, LTB, PRKDC, CISD1, ISM1, NAXE, ESF1, CLEC4D, HNRNPH2, POLR3GL, ZNF592, CCDC102A, IPPK, PPP2R3C, SFMBT2, TGFBR3, NOTCH1,
MARK1, MEX3D, PAQR9, MAPKAPK3, TRIM47, C2orf68, ARSA, JAK3, ACTR6, ZNF469, TRIM23, LILRB4, PYROXD1, ZC3HAV1, DOK4, CCR1, MRTFA, AGPS, ARHGEF28, DAZAP2, PMS2, GPR150, TDRP, NXPE3, KLHL12,
ARHGEF9, NUDT19, MICOS10, PPM1K, WSB2, R3HCC1L, BMPR2, ADAMTS7, USP49, KCNN3, ST3GAL6, NLRP6, CALN1, ZZZ3, FLNC, NDUFA10, VAX2, SORT1, BCAS3, IQGAP3, SMYD3, DHX38, ERCC6L2, ENTPD7, LALBA,
WTAP, AMPD1, NKIRAS1, TSPAN13, TRNP1, VCPIP1, PGAP3, DDX27, ABCB6, LRP4, MRPL55, KRT77, TBP, FKBP8, WARS1, RASL10A, SLC10A3, PSPH, ZFTRAF1, RAB11B, TMEM107, TIPRL, PAX1, WDR81, LRCH1,
PIGA, TFEC, PODN, CSNK2A2, ZC3H7B, SLC30A3, MFAP4, OGDHL, AGAP3, GNAL, CNKSR1, SCHIP1, CYB5R1, CCDC174, PPP2R2C, MRPS33, BLTP3B, XTBD1, MINDY2, IKZF2, TSLIG3B, UBE2Q1, SERTAD3, FIZ1, PRDX5,
CYP2S1, ROBO2, CNNM1, FLT4, EIF3J, TNKS2, RABGEF1, GOLIM4, SMAD1, PEX26, SLC36A3, THEM6, POLR1B, ZNF526, STAB2, SLC28A1, EPPK1, ENPP1, TNC, TATDN1, ZFAT, ABT1, PLEKHD1, PPP1CB, BRAP,
MYRFL, ABHD12, TBC1D31, KHDRBS3, TRIM35, B4GALNT3, SLC25A16, NKAIN1, CFAP70, CFAP69, TBC1D2, DHX37, TAOK3, MAP7D1, UNC50, KRTAP15-1, SEL1L, CABCOCO1, ACBD7, ZFYVE9, ZSWIM4, PSRC1, PPP3CC, RAD23A, PIF1,
CES5A, NUP62, IARS2, KCNJ11, ZBTB7A, FBXW7, EIF4E2, SCUBE2, AMPH, GLT8D2, DCBLD2, C1QTNF12, ATP1A1, PCDHGA3, INSYN1
